# anteroventral periventricular preoptic nucleus

Organism: Mus musculus
Source: Enrichr library Allen Brain Atlas
Set type: genes expressed above or below the brain average in a brain structure
Resource: http://www.brain-map.org/

Up-regulated or higher (301):
Aadac, Abcb7, Acadvl, Acer3, Aco1, Acot8, Actrt2, Adam28, Adam29, Adam30, Adamts12, Adcy6, Aldh16a1, Angel2, Ankmy2, Apoa2, Ar, Arhgap36, Arhgap4, Arl10, Arl6, Art5, Asb15, Asb4, Avp,
Awat1, Bahcc1, Bcl3, Bet1, Blcap, Bpifa1, Brd3, Btnl2, C12ORF60, C17ORF80, C1qtnf6, C2ORF49, C3ORF52, Calcr, Castor1, Cav3, Cavin2, Ccdc15, Ccdc180, Ccdc82, Ccn4, Ccn5, Cd4, Cd8b1, Cemip2,
Clcc1, Clec7a, Cln3, Clock, Clu, Cnn1, Cnn2, Col23a1, Coq8b, Cpa1, Cst5, Cst7, Ctsk, Cyp24a1, Ddo, Ddx19b, Derl2, Dlec1, Dlx1, Dnajc11, Drc11, Dync2h1, Efcab5, Efhd1, Efna5,
Elovl3, Eno4, Epm2aip1, Epx, Epyc, Ermap, Erp44, Esr1, Etv4, Exosc10, F3, Fastkd5, Fbxo10, Fcer1g, Fgf17, Fgf23, Fhl5, Foxj1, Frem2, Frmpd2, Fscn2, Fzd2, G6pc1, Gabrq, Gal,
Gc, Rgs16, Gdf9, Get1, Gnb2, Golga5, Gpat3, Gpc3, Gpld1, Gpr101, Gpr171, Gpr22, Gpr87, Gprasp1, Gpx3, Grik1, Gsx1, Gtf2h2, Gtf3c5, Ngb, Haus4, Heatr1, Hesx1, Hhat, Hnf4a,
Hormad2, Hsd17b13, Hyal1, Idh1, Igbp1, Igsf5, Il13ra1, Il17b, Il4i1, Ilf3, Ilkap, Ing5, Insl5, Ints8, Irf7, Islr, Itih2, Itih3, Kcne4, Kiss1, Klf4, Kmt5c, Lad1, Lbx1, Lenep,
Lfng, Lif, Lims2, Lman1l, Lox, Lpar3, Lrrc36, Ltc4s, Lztfl1, Mageh1, Magt1, Marchf7, Mc4r, Mesd, Mest, Metap1d, Mkln1, Mlc1, Mmachc, Mpo, Mpzl2, Mypn, Mzf1, Mzt1, Naa15,
Naaladl2, Ndn, Nfe2l2, Nkg7, Nos2, Nr2f2, Nts, Nuf2, Nup43, Nynrin, Odf2l, Or11h6, Or6s1, Or9a2, Orc5, Otp, Oxa1l, Oxt, P2rx1, P2rx3, P2ry6, P3h3, Pak3, Pan3, Panx3,
Parp8, Pbx1, Pcbd2, Pdik1l, Peg10, Peli1, Pgc, Pgr, Pkhd1l1, Plin5, Plxnb2, Podxl2, Polq, Ppm1m, Prdx4, Prdx6, Prkcsh, Prlr, Prmt2, Proc, Prps1l1, Psmb11, Rarres2, Rbbp6, Rcn1,
Rftn1, Rgs10, Rhbdd2, Ripk3, Rnase9, Rnf139, Rnf183, Rnh1, Rnpc3, Rora, Rpl35, Rps12, Rps7, Rxfp3, S100pbp, S1pr3, Scg2, Scml4, Sdc4, Sell, Sft2d2, Sfxn1, Sgcg, Sh3yl1, Shisa2,
Shroom1, Slc14a2, Slc27a5, Slc33a1, Slc5a11, Slc68a1, Slc6a6, Snx33, Spam1, Spcs2, Spink1, Spint2, Ssbp4, Stard3nl, Syt10, Terf1, Tfcp2, Thap2, Tial1, Timd4, Tmcc3, Tmed4, Tmem161b, Tmem176a, Tmem185b,
Tmem190, Tmem209, Tmlhe, Tom1, Traf5, Trat1, Trh, Ttll3, Txnip, Ubxn2a, Ugt2b5, Uhrf1, Usp11, Usp24, Usp37, Uts2, Vat1, Vax1, Vpreb3, Vps11, Vps37c, Vrk2, Wdr46, Zbp1, Zfp57,
Zswim2

Down-regulated or lower (300):
Prcp, Hebp1, Tmed7, Dlgap3, Plpp5, Rrm2b, Ctr9, Shbg, Msh3, Ninj1, Mphosph8, Scrt2, Rraga, Pyroxd1, Dna2, Bzw2, P2rx5, Irak4, Kcna6, Prm3, Ddhd2, Phlpp1, Eno1, Khdrbs1, Leprotl1,
Hpn, Rnf43, Trim50, Cd164l2, Tbl3, Aifm2, Acer2, Unc93a, C9ORF40, Ipmk, Them4, Dnm3, Cep72, Ncapg, Npm2, Spdya, Cygb, Diras2, Tcf19, Clmn, Polr1b, Lta4h, Tmem120a, Sae1, Ndufb6,
Arsa, Sf3b4, Rbm28, C2cd3, Coro1b, Sh3gl2, Sv2b, Fam131b, Unc50, C12ORF43, Pbk, Zbtb44, Iqcg, Mindy2, Sgf29, Snf8, Ccdc43, Taok3, Dpy19l2, REN, Nat2, C6ORF47, Babam2, Grina, Mark2,
C1qtnf12, Pebp1, Slc29a2, Shroom2, Pgk1, C1ORF131, Rnf145, Ttll7, Zfp322a, Cadm4, Uspl1, Nkain1, Mospd2, Micu1, Slc39a13, Bap1, Mia2, Mrpl3, Rrp1b, Nek1, Tnnt2, Ebag9, Bpgm, Trim37, Numa1,
Prdm2, C1ORF27, Ssna1, Ddx31, Ttc33, Cep76, Ddx21, Zcwpw2, Cndp2, Ddx10, Treh, Myo3a, Inpp4a, St3gal6, C16ORF74, Rabgef1, Coxfa4, Syce2, Tk1, Zfp93, Eif2ak1, Nsmce2, Mark1, Epn3, Zc3hav1,
Zbtb26, Tnks2, Btbd1, Mob2, Trpa1, C8ORF82, Ubxn7, Cbx4, Amph, Zbtb6, Psca, Higd1c, Ugcg, Tmem87a, Dcp2, Plcxd2, Lpin3, Rims1, Krt18, Man2a1, Amz1, Lrrc61, Lcn8, Fam107b, Gpatch8,
Zfp704, Galnt9, Arb2a, Coro6, Pwwp3b, Gtf2e1, Fam89a, Spatc1, Nsrp1, Braf, Gna12, Lemd3, Ankrd12, Mon1a, Sephs1, Mrpl49, Gtf2a1l, Slc44a1, Dazap2, Parg, Pcdha12, Tgfbr3, Mdh1b, Tmem184c, Rapgef2,
UQCRHL, C14ORF169, Syt7, Ankrd40, C12ORF5, KIAA0226, Dab2, Nacc1, Sox11, Serpini1, Tcap, Med18, Psrc1, Rit1, Cdkl1, Pank1, Kcnq2, Pgap6, Myh10, Septin7, Bri3, Nom1, 6430548M08Rik, Fbxo41, Cenpc1,
Trim33, Nefh, Mfap4, Polr1c, Htr2b, Glis3, Tmcc1, Lhpp, Gdi2, Eif4e2, Ndufb3, Otop3, Piga, Nploc4, Ranbp3, Tas1r2, Clip1, Pmm1, Ripk1, Abcb9, Maz, Ggnbp2, Usp49, Sack1d, Cog6,
Vwa5b1, Mybphl, Asap1, Praf2, Dapk3, Naa16, C1ORF162, Kcna1, Zdhhc24, Fyttd1, Ppp2r5e, Map1lc3b, Sypl2, Adamts17, Or4c3, Pkd2, Kif20a, Nsun6, Necab3, Actr8, Cox5a, Cda, Rlim, Atp5mc1, Mtch2,
Immp2l, Pklr, Rnf157, Gas2, Taldo1, C9ORF114, Klhl25, Larp4b, Eri2, Mthfd2l, St8sia1, Bfsp2, Osbpl7, Taf7l, Arhgef37, Pcdhb3, Zbtb43, Morn5, G2e3, Klhl11, Ube2b, Crisp1, Dmgdh, Lipf, Ntng2,
Bcas3, Adap1, Tmem14a, Serpina5, Polr3a, Slc12a5, Ldhc, Ppfia1, Kcna2, Nrn1, Zfyve9, Gmpr2, Coasy, Ppp2r2d, Ppp2r3c, Sgo1, Ube2d2a, Snx7, Crat, Kat5, Nxph1, Camsap1, Mak16, Kcnd1, Adamts7
